Organism: Homo sapiens
Source: DisGeNET, all sources
Class: Finding

Score 0.1 to 0.3 (7):
- CFAP410 (cilia and flagella associated protein 410)
- SRP54 (signal recognition particle 54)
- KIAA0586 (KIAA0586)
- SBDS (SBDS ribosome maturation factor)
- TRPV4 (transient receptor potential cation channel subfamily V member 4)
- CSPP1 (centrosome and spindle pole associated protein 1)
- DNAJC21 (DnaJ heat shock protein family (Hsp40) member C21)

Disease: Proximal femoral metaphyseal irregularity
UMLS: C1836320
